Organism: Homo sapiens
Source: MSigDB 2026.2.Hs, Reactome pathways

Members (18):
- ASH2L (ASH2 like, histone lysine methyltransferase complex subunit)
- BDNF (brain derived neurotrophic factor)
- CALM1 (calmodulin 1)
- CAMK4 (calcium/calmodulin dependent protein kinase IV)
- DPY30 (dpy-30 histone methyltransferase complex regulatory subunit)
- GPS2 (G protein pathway suppressor 2)
- HDAC1 (histone deacetylase 1)
- HDAC3 (histone deacetylase 3)
- KMT2D (lysine methyltransferase 2D)
- MECP2 (methyl-CpG binding protein 2)
- NCOR1 (nuclear receptor corepressor 1)
- NCOR2 (nuclear receptor corepressor 2)
- PRKACA (protein kinase cAMP-activated catalytic subunit alpha)
- RBBP5 (RB binding protein 5, histone lysine methyltransferase complex subunit)
- SIN3A (SIN3 transcription regulator family member A)
- TBL1X (transducin beta like 1 X-linked)
- TBL1XR1 (TBL1X/Y related 1)
- WDR5 (WD repeat domain 5)

Gene set: REACTOME_DISORDERS_OF_DEVELOPMENTAL_BIOLOGY
Disorders of Developmental Biology
Exact source: R-HSA-9675151
